Organism: Rattus norvegicus
Source: Reactome, Enrichment Map gene sets
Note: members projected from human orthologs

Genes (12):
Add1, Casp8, Sorbs2, Casp7, Plec, Casp6, Gas2, Casp3, Vim, Sptan1, Gsn, Mapt

Pathway: Caspase-mediated cleavage of cytoskeletal proteins
Identifier: R-RNO-264870.1
